# ReNU syndrome

Organism: Rattus norvegicus
Source: Alliance of Genome Resources disease annotations
Evidence codes: IEA electronic annotation

An autosomal dominant intellectual developmental disorder characterized by hypotonia, global developmental delay, severely impaired intellectual development with poor or absent speech, delayed walking or inability to walk, feeding difficulties with poor overall growth, seizures (in most), dysmorphic facial features, and brain anomalies, including ventriculomegaly, thin corpus callosum, and progressive white matter loss that has material basis in heterozygous mutation in the RNU4-2 gene on chromosome 12q24.

Associated genes (1):
- Rnu4-2 (RNA, U4 small nuclear 2): implicated via orthology, IEA based on RNU4-2 (Hsa)

Identifier: DOID:0061190
Synonyms: NEDHAFA; NEURODEVELOPMENTAL DISORDER WITH HYPOTONIA, BRAIN ANOMALIES, DISTINCTIVE FACIES, AND ABSENT LANGUAGE; neurodevelopmental disorder with hypotonia, brain anomalies, distinctive facies, and absent language (NEDHAFA); RENU; RNU4-2-ASSOCIATED NEURODEVELOPMENTAL DISORDER
Parent terms: is a autosomal dominant intellectual developmental disorder; is a Facies; is a Language Development Disorders; is a Muscle Hypotonia
